Organism: Caenorhabditis elegans
Source: WormBase anatomy annotations

Genes expressed here (1):
- hlh-11 (Helix-loop-helix protein 11): WBPaper00035331

Further genes annotated to more specific terms (1):
- pop-1 (Protein pop-1)

Structure: hyp7 syncytium male
hyp7 syncytium in male.
Identifier: WBbt:0008070
Parent terms: is a hyp7 syncytium; is a male-specific
Child terms with annotated genes: V5L.a nucleus (1); V5R.a nucleus (1); V6L.a nucleus (1); V6R.a nucleus (1)
